Episodic ataxia type 5 ORPHA:211067
Homo sapiens, Enrichr library Orphanet Augmented 2021

Set type: genes associated with a disease
Resource: http://www.orphadata.org/

Genes (101):
ACSBG1 ADAM32 ADCY2 AMER2 AP002962 AP3B2 ASB3 ASPA ASTN2 C12orf76 C8orf34 CACNA1A CACNB4 CCDC122 CCDC144A CCDC144CP CCDC30 CDKL5 CFAP69 CSMD3 CYP46A1 DDX25 FAM228B FBXO15 FBXW7
FGF13 FRRS1L GABRA1 GABRA4 GALR1 GPR137C GPR83 GRM7 HNRNPA1P54 HTN1 ICA1L IGFL4 INTU KCNB1 KCNJ6 KCNV1 KIAA1328 KIF6 KPNA5 LGI1 LHFPL5 LRRTM2 MAGI2 MCF2L2 MGAT4C
MIPOL1 MOBP NEGR1 NOPCHAP1 NOS1 NPFFR1 NTRK3 OPRM1 PCDHA4 PHACTR3 POU5F2 PTCHD1 RBFOX3 RGR RPAP2 RPH3A RPS6KA5 RYR3 SCAI SCN1A SCN3B SCRG1 SHISA9 SLC1A6 SLC24A2
SLC7A14 SSTR2 ST8SIA1 ST8SIA5 STK33 SYT16 TIGD1 TMC2 TMEM130 TNR TRAPPC3L UNC13C UNC80 WDPCP XKR4 ZBTB8B ZC3H11D ZDHHC15 ZNF37BP ZNF382 ZNF445 ZNF471 ZNF483 ZNF493 ZNF519
ZSCAN30
